GRPEL1
Homo sapiens, miEAA, miRTarBase mature

microRNAs (4):
- hsa-miR-155-5p
- hsa-miR-484
- hsa-miR-652-3p
- hsa-miR-98-5p
